protein-DNA complex
Saccharomyces cerevisiae S288C, Gene Ontology annotations

A macromolecular complex containing both protein and DNA molecules.

Identifier: GO:0032993
Synonyms: DNA-protein complex
Parent terms: is a protein-containing complex
Child terms with annotated genes: telomere cap complex (6); nucleosome (18); replisome (14); DNA replication preinitiation complex (22); pre-replicative complex (16); transcription preinitiation complex (5)
Aspect: cellular component
Evidence codes: IEA electronic annotation; IMP mutant phenotype

Genes annotated directly (4):
- HHO1 (histone H1): part of, IMP PMID:14654695
- RAP1 (DNA-binding transcription factor RAP1): part of, IMP PMID:8620531
- NHP6A (high-mobility group nucleosome-binding protein): part of, IMP PMID:10228169
- HSF1 (stress-responsive transcription factor HSF1): part of, IMP PMID:8745404; IEA

Further genes annotated to more specific terms (66):
- BRF1 (transcription factor TFIIIB subunit BRF1)
- CAC2 (Cac2p)
- CDC13 (telomere-binding protein CDC13)
- CDC45 (DNA replication initiation factor CDC45)
- CDC48 (AAA family ATPase CDC48)
- CDC6 (AAA family ATPase CDC6)
- CSE4 (centromeric DNA-binding histone H3-like protein CSE4)
- DOT1 (histone methyltransferase DOT1)
- DPB11 (protein kinase activating protein DPB11)
- EPL1 (Epl1p)
- ESA1 (NuA4 histone acetyltransferase complex catalytic subunit ESA1)
- HCS1 (ATP-dependent 5'-3' DNA helicase HCS1)
- HHF1 (histone H4)
- HHF2 (histone H4)
- HHT1 (histone H3)
- HHT2 (histone H3)
- HTA1 (histone H2A)
- HTA2 (histone H2A)
- HTB1 (histone H2B)
- HTB2 (histone H2B)
- HTZ1 (histone H2AZ)
- IPI3 (chromatin-binding/pre-rRNA-processing protein IPI3)
- MCM2 (MCM DNA helicase complex subunit MCM2)
- MCM3 (MCM DNA helicase complex subunit MCM3)
- MCM4 (MCM DNA helicase complex subunit MCM4)
- MCM5 (MCM DNA helicase complex subunit MCM5)
- MCM6 (MCM DNA helicase complex subunit MCM6)
- MCM7 (DNA replication licensing factor MCM7)
- MSI1 (Msi1p)
- NOC3 (Noc3p)
- NPL4 (nuclear protein localization protein 4)
- ORC1 (origin recognition complex subunit 1)
- ORC2 (origin recognition complex subunit 2)
- ORC3 (origin recognition complex subunit 3)
- ORC4 (origin recognition complex subunit 4)
- ORC5 (origin recognition complex subunit 5)
- ORC6 (origin recognition complex subunit 6)
- POL1 (DNA-directed DNA polymerase alpha catalytic subunit POL1)
- POL12 (DNA-directed DNA polymerase alpha subunit POL12)
- POL3 (DNA-directed DNA polymerase delta POL3)
- POL31 (DNA-directed DNA polymerase delta subunit POL31)
- POL32 (DNA polymerase delta subunit POL32)
- PRI1 (DNA primase subunit PRI1)
- PRI2 (DNA primase subunit PRI2)
- PSF1 (DNA replication protein PSF1)
- PSF2 (DNA replication protein PSF2)
- PSF3 (DNA replication protein PSF3)
- RFA1 (replication factor A subunit protein RFA1)
- RFA2 (Rfa2p)
- RFA3 (Rfa3p)
- RIF1 (DNA-binding protein RIF1)
- RIF2 (Rif2p)
- RLF2 (Rlf2p)
- SLD2 (Sld2p)
- SLD3 (Sld3p)
- SLD5 (DNA replication protein SLD5)
- SLD7 (Sld7p)
- SSL2 (TFIIH/NER complex ATPase/helicase subunit SSL2)
- STN1 (Stn1p)
- SUA7 (transcription factor SUA7)
- TAH11 (Tah11p)
- TEN1 (Ten1p)
- TFA1 (transcription factor TFIIE subunit TFA1)
- TFA2 (transcription factor TFIIE subunit TFA2)
- UFD1 (polyubiquitin-binding protein UFD1)
- YNG2 (histone acetyltransferase YNG2)
